# Lateral terminal nucleus of the accessory optic tract

Organism: Mus musculus (genes given as human orthologs)
Source: Harmonizome dataset Allen Brain Atlas Adult Mouse Brain Tissue Gene Expression Profiles
Set type: tissue
Association: gene-tissue associations by differential expression of gene across tissues
Measurement: gene expression by in situ hybridization

High expression (524):
EHF, RAG1, GK, OBSCN, CASZ1, KRT16, RPP25, CPT1C, VIPAS39, TIPRL, MEPE, ARL1, ZNF416, EIF5A, ARL6IP5, ZCCHC18, PLB1, ZNF287, RSL24D1, GRK6, RGR, GAL3ST4, OR5A1, ARFGAP2, SYCP1,
BLM, TMPRSS11E, RPL11, MDM4, HSF5, CYB5B, MYNN, ELF2, IL12A, IDH3A, SLC71A2, DNM1, C9orf152, TBC1D22A, NTPCR, ART3, AP5M1, PMS1, CDC14B, BIRC7, KRT31, FOXR1, TNFRSF14, MEX3D, DYTN,
XCR1, MEA1, NSMCE3, MINDY3, IL5, ASPRV1, BARX1, GOLGA7, PPAT, MED29, OR52B4, UROD, WNT7B, SPG7, PPIF, SKAP2, COPS8, ZNF467, TMEM82, UBE2I, SPATA19, EPB41L2, MARCHF9, RBM39, THOC1,
AMN, FLI1, AREL1, ENY2, GC, AIP, CPNE4, SH3BP5, SCYL3, FIMP1, CCDC60, MRPL44, GNA14, BCL2L15, GUCY2C, OR3A3, NOS2, OR6A2, EIF3G, DPH1, FOXG1, ITGBL1, ZNF605, CPEB3, SHISA2,
ITGA1, TRPA1, SPEM1, NHLRC3, SEPTIN14, PYCR2, TYK2, POP5, EIF3K, DIAPH1, NSMCE4A, HIF1AN, TOR1B, NDRG4, DEPDC1B, MAP3K21, HNF4G, RAPGEF6, C2CD3, SUGT1, ACTN2, P4HA2, KIAA0825, RHCG, MSRB3,
POU4F3, SMNDC1, TTC21B, C6orf120, PFKFB2, SEMA4B, RAB3A, KPNA4, S100A1, RMND1, PAPOLA, PQBP1, CDKN2A, FBRSL1, DIO2, SAMD4A, ANKH, PABPC1, VAMP7, TSEN2, TRABD, METTL16, FPR2, KIZ, ABCA3,
RILP, PPP1R16A, VWDE, PRMT7, GTF2H4, GIGYF2, DMXL2, TTC8, RAB38, CCN5, NRAP, SUPT5H, HABP2, FRAT2, LCA5L, ILF3, INTS4, GMEB1, CCT3, NCK1, GDAP2, RNF216, PIWIL4, ERCC4, BMS1,
S100G, AQP7, FBXL21P, PLEC, RLN3, CCDC25, UTP11, RNF215, ZWINT, MTHFS, TAF1A, ATXN2, SLC6A3, PPIG, AP3B2, MDH1, SLC16A13, DNM1L, SPATS2L, GSDMA, MAGI3, DEUP1, FAM20B, CYP2C9, TMEM132C,
TMEM273, SNRPA1, KLHL36, ADCY9, ERGIC1, MISP, TXNDC8, AP1S3, CSTPP1, COQ10A, POM121L2, CLIP2, TSPYL4, EPS15, XRCC2, PPAN, PEX2, SFSWAP, IFT52, NTAN1, CENATAC, CCR1, MRPS34, WDR11, FLAD1,
DUOX1, MMRN1, FAM13C, PRDM11, TERB1, TET3, DNAJC18, AK1, LARP7, GTF2A1L, YWHAQ, SP7, CDC37, INKA1, MRPL52, NFYC, ARIH2, LSAMP, PIP4P2, DSTYK, BECN1, RBM3, PCSK4, TRMT10B, SOCS4,
UGT1A1, UPF1, TRIQK, CSRP1, BORCS5, ATP5PD, RNASE12, TBC1D21, TESMIN, PPA2, UBE2M, TTC23L, IRF2, GABRB3, ZNF560, VPS26C, TMEM170A, CTSF, STC2, HTR3A, PLAGL1, CHMP4C, CBY1, EIF4G1, ZSWIM1,
RPGR, OMA1, RAN, WNT7A, S100A3, PNLIPRP2, BRI3BP, SRGAP1, HGSNAT, COL19A1, SNUPN, IPO7, BTBD6, IPMK, LGALS4, MYO5B, MTF2, TRMT44, U2AF2, MANBA, FRMPD2, F2R, CLEC16A, RAB3IP, CLDN10,
ARL5A, AP2S1, SLC25A53, GUSB, CPA3, ACTR6, SCAMP5, ERCC6L2, TSPAN6, FABP4, SDHAF3, TOR1AIP2, TXK, TANGO2, EDARADD, ST13, GCAT, HOGA1, TELO2, EIF2B1, FUCA1, ZFP41, MRI1, HMOX2, ZP3,
SUN5, CPA6, LYZL1, SNAI3, IFNA4, CLPTM1L, UBQLN4, WDR38, DISP2, INTS15, MED28, ATP12A, GNRHR, TBCB, OR52H1, TMEM80, DUSP26, KIF3A, C5AR2, KCNQ5, ARV1, GMNC, PJA2, HIPK4, NTSR1,
TNF, ARL5C, ISL2, ZNF786, COPS7B, UBE2G2, PTHLH, LRIG2, ELP2, MED24, MRPS18C, FAM227B, CLRN1, CCL20, MRPS31, E2F6, RCAN3, GPC5, SERINC4, VTI1A, PPP1R21, ATM, PRPF19, KDM4D, CSTF1,
C3orf38, PRRT4, LRRC24, CBLC, SH2D6, DPY19L4, SLC8B1, SAMM50, PGAP6, LRRC8E, DBNDD2, TERT, LSG1, ZNF638, CHRNB3, PBX3, ST18, SLC2A6, CNTN1, KRT27, FOXR2, TADA1, FGFBP3, JHY, WBP4,
NOL4L, RTP2, CNBD2, TSPO2, COG4, NDUFV1, OLIG1, GUK1, PLA2G4F, GALNT17, HPS1, ACKR3, AIFM1, ADAMTS7, NT5C3B, NLRP4, ZFP62, GEN1, GPHA2, SLC27A3, STK4, CLTRN, SLC4A7, ZNF208, LECT2,
AGK, PYROXD2, PPP2R5E, UNC119B, SDHA, GLP2R, FREM1, OTOR, CDH24, ARL6IP1, FER1L5, PEX6, TIMM8A, PATE2, LIX1, SMYD4, BARD1, ADGRG6, DLAT, ZCCHC17, ANKRD42, COMMD5, C4orf36, SYNCRIP, ANKMY1,
DAZ2, SLC45A4, METTL24, ZNF706, IRAG2, COLEC11, TFDP2, LRBA, PLA2G4E, CLEC4G, NSL1, OR52J3, P3H2, SIRAL2, C6orf118, ITGB7, MBTD1, ADGRV1, OR13D1, SDHAF2, CDH19, TENT4B, MRGPRX1, TMEM50B, G3BP2,
STBD1, OR2T1, TRA2B, SNURF, SLC7A7, ZNF672, ZFAND1, NFKB1, ZGPAT, NECAP2, AGO2, LLGL2, TRIP11, TRMT13, GSTM4, ARPC5L, KCNE3, THBS3, KRT79, EIF4B, SLC2A3, KHDC4, ZMAT1, SLC39A4, CHST11,
ACSL4, NSUN2, KCNS3, AQP1, ATPAF2, RETSAT, ICOS, RGCC, RANBP3, TGFB1I1, AP4E1, THPO, CLOCK, RPS15, TLR7, PBK, LIMA1, SMC4, JPT2, CCDC120, AMD1, CAVIN3, RNF19A, ANKRD17

Low expression (528):
RSAD2 OR1D2 SLC24A4 LOC100506944 KCNMB1 SCN3A PSMD8 CTXN2 ZNF384 PLD1 GPR156 MIER2 C12orf71 TMEM132D ARSK PRMT6 IL2RA TCEAL7 ZBTB24 C16orf54 SALL3 HOXC6 TAL2 RGS18 SEC22A
LIN28B THADA REM1 SLC16A9 PLCB2 CCL3L3 SERPINA5 PHOX2A AGAP1 USP50 PIK3CG B3GNT7 PROK2 NCOA2 RHBDL3 MED18 PSIP1 HEG1 SEC24C RAD1 KNTC1 CIB1 PRR9 CEACAM19 VEGFD
OAS2 PIP5K1B RPS6KA6 SNRNP35 TTC29 FAM117A EPYC MBD3 ZMAT5 FST GIMAP4 TEX35 ATP1A1 C16orf95 TEX264 SMIM23 HSD17B14 COA4 ZBTB6 DLX4 C10orf71 GATAD2B HYKK VANGL2 GADD45B
STAG2 SYT10 MYH14 PCLAF PRIMPOL BTG1 RAB33A UTS2B SMIM5 MAEL UMOD RPS2 IFT27 BPIFC CREB3 GLI1 VHL HOXB13 FAM76A GFI1 UBXN7 MS4A13 KRT1 RSBN1L APOH
CMIP SLC61A1 SHOC1 TATDN3 TMEM185A MALSU1 SLC25A45 NHLH1 MORC2 TP53I13 GRM2 METAP1 NOTO LIG4 CDK2AP1 LOC102288414 TRMT10A SRD5A3 EID2B LPCAT2 HHAT DOCK7 PODNL1 CHRNA2 NSUN6
ALPK2 MICALL2 AGTRAP SPATA31G1 TM7SF2 HTATIP2 FTMT PTRHD1 TMEM225 BSX TRIM7 UBA1 YPEL1 DACH2 FAM216B CRYBG2 SLFNL1 BANF2 MNX1 CHMP2A S100A8 POU5F2 TNFRSF10A TRIM10 CLDN4
ARSJ DMRTA1 ITFG2 TAS2R38 UNC13C BMP8A NEK6 RNF213 IGF1 SEPTIN1 RCOR2 COX6A1 HMBS OR51I2 PKD1L3 PIM1 ZP1 CTHRC1 MIER3 SYCN TMPRSS7 LGR6 CPNE3 TNIP3 KLF11
ABCB7 RPGRIP1L ISG20 HMCN1 TBX21 KNSTRN OR51A7 ADAMTS18 FBXO17 POLD4 OMP HCK ZNF628 PILRB CYP26B1 NUBP2 CHPT1 DACH1 PCBD2 AHNAK2 GREM1 CLEC1B VSIG10L WBP2NL HOXC13
C1orf52 OR2V2 ART5 CABCOCO1 SOCS3 KMT2A ZNF354A CADM1 SUSD2 GPR149 MAOB NRM DUSP14 CEBPG TSPAN11 HSPA12B SPEM2 LOC101928991 BOC H1-2 CHSY3 PADI4 FOLR2 HOXA2 UBAP2
ARHGAP15 LOC730159 C16orf96 SS18 KCNK4 SPAG11B PCCA RGSL1 RPL3L HIVEP3 MBD4 SCNN1A LGALS3 ZNF711 GPRIN3 PHF7 PENK PCSK9 HPCAL1 ATOH8 MAP3K19 KDM6A VCPKMT FLNA LIPE
SH2D1B THBD FCRLA PKD2L2 GUCY1B1 CA5B FZD7 PHC2 TMPRSS11F RNF144A NIPA2 MTHFD2L RIC8A FOXD4 NCF4 SLC37A1 SPRY4 PSTPIP1 KRT15 PDE1C YARS2 RLBP1 PSMB9 KLHL31 POLR3B
GYS1 PPIH EBF2 LACTB ZNF780B HCN4 PITPNM3 CDKN1A TSSK4 LENG1 GRM6 BARHL2 NUP98 AMELY MMP27 PPL ZNF319 CEP295NL TBX3 ADORA3 UGT2B28 ODAD1 RIPK2 NMRK1 KEL
C1orf210 MAB21L1 HSPA13 SEMA3A PGGT1B HOXB5 UPB1 EVX1 GSTO2 MCM3 IL7 LIMS1 ADAM17 ALDH1L2 IRX4 POLQ EOMES CROCC MMP7 FSD2 GSTCD SCN7A IFIT1 DDX18 ANKDD1B
ADAM10 GPR6 MAPK4 ITGAX TMED3 NOTCH4 ALDOA MYRF SEC14L2 AUNIP SHCBP1L COX18 AOC3 ADRA2A YTHDC1 FSCN3 LIMK1 MXD1 SPIDR ST8SIA2 USP49 RFX1 ARID5B SELE APBB1
HIPK3 DNAH8 IGSF6 LRTM1 RPSA CPVL IGFBP5 SLC25A32 GFRAL URM1 KLRG2 CEP95 REST GORASP2 FASTKD5 DHDH AKR1B10 TMEM171 STON1 DBX1 ZPBP RHBDD1 HAT1 ZDHHC21 SKAP1
R3HDM4 KDM5D PER2 TBX10 MSH6 ELF3 OGG1 MRPL24 BPIFA3 MAVS ANKRD39 RNASEH1 PKD1L2 TSC22D1 NAGK KCTD20 ZNF395 UBA7 IL21R POLR2A SRD5A1 SKIC3 BET1 ALX4 SLC35A1
PIERCE1 SERTAD2 ERVFRD-1 NOBOX EPS8L1 FRY MPEG1 MORN1 POU2F3 EMP3 DIPK2A CCL13 IRF4 MGA EHD2 ZMYM2 LILRB3 CCDC28B PPP1R18 GNG10 LAX1 RPAP1 MTUS2 WDR4 CPT1A
HCAR1 DAND5 BBOX1 GRB7 GNB2 SNX13 USP53 SLC22A3 TEKT4 PLEKHF2 P2RX2 HR UPK1B LYRM9 PSAPL1 GP9 FLRT1 RBPMS2 FCHO2 PLEKHA3 QRICH1 RASEF MOGAT2 SLC2A10 PTX3
SFTPA1 TEX36 CDCA2 FAM169A GRK4 CD28 ACADM SPTLC3 TFAP2E LRRC34 ADAMTS5 KMT2C HACL1 IRF1 BATF2 SCN2A RALB KRT4 GGCX VEPH1 PTPN14 MSL3 RASSF3 CEP295 CA1
ZNF777 DRC11 TTC9C HHEX JCAD DUSP4 HPF1 EML5 TNFRSF13C RHPN2 OR8I2 MEX3C ONECUT2 PARD3B BLOC1S1 SDF4 C1orf50 PTGER4 ACTBL2 MRPL37 ALKBH3 HIBCH RPRD2 MYCT1 EPGN
DAO RAB29 PIK3C2A BIRC5 MYL1 ALPG LGSN KRABD3 MUC20 TMEM231 OXTR ORMDL2 NOM1 ZC2HC1C KLHL41 DUSP2 ADM TMOD3 PYGL PROP1 NPEPL1 TRAK2 CRYGN PPT2 RPS10
ERICH1 ASB15 DGKI
